Organism: Mus musculus
Source: MSigDB 2026.2.Mm, Mammalian Phenotype Ontology

Members (9):
Lep, Pdc, Fto, Calca, Gnas, Chga, Adipoq, Pomc, Prkaa2

Gene set: MP_ABNORMAL_URINE_CATECHOLAMINE_LEVEL
any anomaly in the urinary amount of catecholamines, including adrenaline, noradrenaline and L-dopamine; catecholamines act as hormones or neurotransmitters and are derived from the amino acid tyrosine
Exact source: MP:0011478
